# Motor Cortex-cluster-FEZF2+ CSN1S1+ Layer 5 Glutamatergic Neuron

Organism: Homo sapiens
Source: Enrichr library Azimuth 2023
Set type: marker genes of a cell type
Resource: https://azimuth.hubmapconsortium.org/

Genes (9):
ANKRD26P3 CSN1S1 FEZF2 GRM1 KCNG2 KCNIP1 NETO1 PAPPA SULF2
